# hydrocephalus

Organism: Danio rerio
Source: Alliance of Genome Resources disease annotations
Evidence codes: IEA electronic annotation

A cerebral degeneration characterized by an abnormal accumulation of cerebrospinal fluid in the ventricles of the brain, leading to progressive enlargement of the head.

Associated genes (39):
- add1 (adducin 1 (alpha)): implicated via orthology, IEA based on Add1 (Mmu)
- ak7a (adenylate kinase 7a): implicated via orthology, IEA based on Ak7 (Mmu)
- ak7b (adenylate kinase 7b): implicated via orthology, IEA based on Ak7 (Mmu)
- ak8 (adenylate kinase 8): implicated via orthology, IEA based on Ak8 (Mmu)
- aqp1a.1 (aquaporin 1 (Colton blood group) a, tandem duplicate 1): marker via orthology, IEA based on Aqp1 (Rno)
- aqp1a.2 (aquaporin 1 (Colton blood group) a, tandem duplicate 2): marker via orthology, IEA based on Aqp1 (Rno)
- bcan (brevican): marker via orthology, IEA based on BCAN (Hsa)
- boka (BCL2 family apoptosis regulator BOK a): marker via orthology, IEA based on Bok (Rno)
- bokb (BCL2 family apoptosis regulator BOK b): marker via orthology, IEA based on Bok (Rno)
- ccdc39 (coiled-coil domain 39 molecular ruler complex subunit): implicated via orthology, IEA based on Ccdc39 (Mmu), Ccdc39 (Rno)
- ccdc85ca (coiled-coil domain containing 85C, a): implicated via orthology, IEA based on Ccdc85c (Mmu), Ccdc85c (Rno)
- ccdc85cb (coiled-coil domain containing 85C, b): implicated via orthology, IEA based on Ccdc85c (Mmu), Ccdc85c (Rno)
- celsr2 (cadherin, EGF LAG seven-pass G-type receptor 2): implicated via orthology, IEA based on Celsr2 (Mmu)
- dpcd (deleted in primary ciliary dyskinesia homolog (mouse)): implicated via orthology, IEA based on Dpcd (Mmu)
- e2f5 (E2F transcription factor 5): implicated via orthology, IEA based on E2f5 (Mmu)
- hmgb1a (high mobility group box 1a): marker via orthology, IEA based on Hmgb1 (Rno)
- hmgb1b (high mobility group box 1b): marker via orthology, IEA based on Hmgb1 (Rno)
- hspd1 (heat shock protein family D (Hsp60) member 1): marker via orthology, IEA based on Hspd1 (Rno)
- hydin (HYDIN axonemal central pair apparatus protein): implicated via orthology, IEA based on Hydin (Mmu)
- itgb1a (integrin subunit beta 1a): implicated via orthology, IEA based on Itgb1 (Rno)
- itgb1b (integrin subunit beta 1b): implicated via orthology, IEA based on Itgb1 (Rno)
- itgb1b.1 (integrin, beta 1b.1): implicated via orthology, IEA based on Itgb1 (Rno)
- itgb1b.2 (integrin, beta 1b.2): implicated via orthology, IEA based on Itgb1 (Rno)
- l1cama (L1 cell adhesion molecule, paralog a): marker via orthology, IEA based on L1CAM (Hsa)
- l1camb (L1 cell adhesion molecule, paralog b): marker via orthology, IEA based on L1CAM (Hsa)
- mboat7 (membrane bound O-acyltransferase domain containing 7): implicated via orthology, IEA based on Mboat7 (Mmu)
- nme5 (NME/NM23 family member 5): implicated via orthology, IEA based on Nme5 (Mmu)
- nme7 (NME/NM23 family member 7): implicated via orthology, IEA based on Nme7 (Mmu)
- ntf3 (neurotrophin 3): marker via orthology, IEA based on NTF3 (Hsa)
- pomk (protein O-mannose kinase): implicated via orthology, IEA based on Pomk (Mmu)
- pparaa (peroxisome proliferator-activated receptor alpha a): marker via orthology, IEA based on Ppara (Rno)
- pparab (peroxisome proliferator-activated receptor alpha b): marker via orthology, IEA based on Ppara (Rno)
- smarcc1a (SWI/SNF related BAF chromatin remodeling complex subunit C1a): implicated via orthology, IEA based on SMARCC1 (Hsa)
- smarcc1b (SWI/SNF related BAF chromatin remodeling complex subunit C1b): implicated via orthology, IEA based on SMARCC1 (Hsa)
- sox3 (SRY-box transcription factor 3): implicated via orthology, IEA based on Sox3 (Mmu)
- stk36 (serine/threonine kinase 36 (fused homolog, Drosophila)): implicated via orthology, IEA based on Stk36 (Mmu)
- tmem67 (transmembrane protein 67): implicated via orthology, IEA based on Tmem67 (Rno)
- trim71 (tripartite motif containing 71, E3 ubiquitin protein ligase): implicated via orthology, IEA based on Trim71 (Mmu)
- ulk4 (unc-51 like kinase 4): implicated via orthology, IEA based on Ulk4 (Mmu)

Further genes annotated to more specific terms (26):
- ak9 (adenylate kinase 9)
- ap1s2 (adaptor related protein complex 1 subunit sigma 2)
- ccdc22 (CCC complex scaffolding subunit CCDC22)
- ccdc88c (coiled-coil and HOOK domain protein 88C)
- cfap43 (cilia and flagella associated protein 43)
- crb2a (crumbs cell polarity complex component 2a)
- crb2b (crumbs cell polarity complex component 2b)
- dpysl5a (dihydropyrimidinase like 5a)
- dpysl5b (dihydropyrimidinase like 5b)
- hdac6 (histone deacetylase 6)
- hyls1 (HYLS1 centriolar and ciliogenesis associated)
- kif7 (kinesin family member 7)
- myo9aa (myosin IXAa)
- myo9ab (myosin IXAb)
- nphp3 (nephronophthisis 3)
- p4hb (prolyl 4-hydroxylase, beta polypeptide)
- sec24d (SEC24 homolog D, COPII coat complex component)
- trip12 (thyroid hormone receptor interactor 12)
- vps35l (VPS35 endosomal protein sorting factor like)
- washc5 (WASH complex subunit 5)
- wdr81 (WD repeat domain 81)
- zgc:162858 (zgc:162858)
- zic1 (zic family member 1 (odd-paired homolog, Drosophila))
- zic3 (zic family member 3 heterotaxy 1 (odd-paired homolog, Drosophila))
- zic4 (zic family member 4)
- znf423 (zinc finger protein 423)

Identifier: DOID:10908
Synonyms: aqueductal stenoses; aqueductal stenosis; cerebral ventriculomegalies; Cerebral Ventriculomegaly; fetal cerebral ventriculomegalies; fetal cerebral ventriculomegaly
Parent terms: is a cerebral degeneration
Child terms with annotated genes: hydrolethalus syndrome (2); Cole-Carpenter syndrome (2); congenital hydrocephalus (5); Clark-Baraitser syndrome (1); ventriculomegaly - cystic kidney disease (2); X-linked VACTERL association (1); chondrodysplasia with platyspondyly, distinctive brachydactyly, hydrocephaly, and microphthalmia (1); obstructive hydrocephalus (2); normal pressure hydrocephalus (2); communicating hydrocephalus (4); Dandy-Walker syndrome (11)
